# FLO-1

Organism: Homo sapiens
Source: Enrichr library DepMap WG CRISPR Screens Sanger CellLines 2019
Set type: genes whose CRISPR knockout reduces the fitness of a cancer cell line
Resource: https://depmap.org/

Genes (419):
MYBL1 CT83 DLD KIF14 MRPS11 DNMT1 ASH2L SPANXN4 CIAO2A IGLON5 NAA25 PAK2 FRG2C MRPS31 ELP2 NOP2 MRPS33 SNX1 SMARCA2 MTPAP GLRA2 TFAM POTEG COG8 ZRSR2
HIKESHI MTRF1L SUPT4H1 CNOT9 FLII IPO9 FBXO42 CCNB1 FERMT2 C8orf88 UBE2H NOP9 NDE1 PIK3R4 BORA EXOC8 PFDN1 RTRAF NACA TAF13 MRPL30 COA5 MRPL39 ETFRF1 LARP7
MRPS25 H2AC18 UBE2S ZNF431 PSMG2 USP1 MRPL18 ZCRB1 RICTOR FAR2 COG1 OXA1L APOH RTEL1 INTS12 NAE1 MED8 ZBTB41 VDAC2 STARD7 NCKAP1 MCTS1 SHLD1 NAMPT THG1L
GABPB1 ELP5 DNAJA1 ARPC2 FECH MRPS35 MRPL57 NIT2 DYNLL2 BPTF URM1 DIS3 GINM1 MRPL23 COQ4 ARHGAP11A NDUFB1 AMD1 IDI1 PNKP MRPL37 ATP5F1B DEFB103A NUP58 PSG2
HGS RRP36 HSPD1 SEC61B GTF3C5 CDCA5 IPCEF1 TRPM7 MRPL17 CLASRP MIB1 ZNF593 PTK2 TTC7A RNF103-CHMP3 ACTR1A BCL10 DYNC1LI1 NOTCH2NLA PHGR1 RPN1 C4orf51 UBA6 SRF PPP1CA
YY1 CFAP20 MOCS3 SDHD ISCA1 VBP1 KRTAP19-6 HSP90B1 MRPL58 NGRN MAPRE1 DYNLL1 METTL17 PLA2G10 EED MRPL11 SRP14 TARS2 NOC4L TELO2 PPP1R15B SSBP3 MRPL4 IKBKG UQCRQ
PKN2 WDR48 MPHOSPH6 EMC7 MRPS23 KIF20A ATG9A FNBP4 MIS18BP1 GATB MRPL41 MRPL28 TRMT6 ELOF1 GTF2IRD2B YPEL5 PGK1 MYG1 MRPL50 COX19 ALG13 ORC3 LEMD2 PARS2 MANF
CCAR1 FAAP24 UNC50 CNTNAP3B BOLA3 STIL RUNX2 DRD5 CD86 ATP6V0E1 CDK12 PTPN20 MRPL43 MRPL10 KLF16 KCTD10 RPRD1B LRPPRC MRPL21 NRDC BOD1L1 CWC25 PNISR METAP1 NUMA1
UFC1 PRKAG1 IFNA4 ING3 MARS2 RSPH9 TYMS MT1M PFN1 AHCYL1 IQCB1 DPF2 IST1 TCEAL7 ARPC3 VCL MAPK1 AIFM1 EIF4G2 ZNF69 IFNA5 NELFA ACTB AKR1C2 STRIP1
COG3 CDS2 CMTR1 ITPR2 PRKRA ARHGEF12 CRIPT UROD VPS16 SMS NDUFA11 ZMAT5 XRN1 RBM18 APOOL LENG8 MRPL55 ITGAV ATP5F1C NDUFS5 ADAR DDX3X TRAPPC13 TRIM37 AKTIP
MARCHF5 MRPL45 SNRNP48 TIMM22 WDR55 NHLRC2 SLC25A26 NDUFA5 GOT2 RARA TUFM FAM133B MRGBP DNM1L SEC63 CACNB3 PPA2 RNF25 COG4 FXN MRPS18C PFDN5 TM2D1 CARD10 VMA21
VPS13D MRPL38 CTU2 WDR7 SUCLA2 MAP3K8 OGDH XRCC3 MRPL46 RPN2 TM2D2 RAP1B WDR46 SUZ12 PAF1 MRPL48 DHPS DLST GTF2H4 PAXBP1 DAXX MRPS18A HNRNPA2B1 GTF3C4 HYOU1
RHOA SPCS1 ATP5PO CDK4 F2R ATP5PD CELSR2 NDUFA3 MLST8 ELMO2 ACAP2 TSEN54 PPIL1 COIL DDX11 NCKAP5L YAP1 NDUFA13 PARL KRTAP5-7 ZMAT2 SRP72 H2AC12 CRIPTO RBM48
IMMT POLR1D GAR1 NELFE RPL36AL TOMM20 TIMMDC1 MRPL53 DEFB129 SLC16A5 MAP1LC3B SRPRB CRLS1 RPS19BP1 ACLY POLR2M CENATAC ISCA2 MED26 ARHGAP29 COA3 AARS2 EIF4G1 MRPL54 VCX2
ZNF574 DCP2 IFNL2 MRPS5 NDUFS8 MRPS27 TUBG2 PAICS CEP55 ILK NDOR1 ARHGAP35 MRPS34 LIN54 SMG7 SCAF1 NDUFAF8 MRPL20 ITGB5 CTU1 GAPDH PDSS1 NOP53 SEC62 MAPK14
KMT2B SKA3 CIT WDR26 MRPL47 TRA2B FCER1A COX7C SOD2 EIF2B1 PDCL SUGT1 PELO IPPK H2AC20 MRPL35 CHD2 CD3D PRDX2 KRTAP9-2 MRPS17 DDX51 ATP5PB MTIF2 RAB41
USP18 BTBD7 FAM25A FAM91A1 VRK1 CIMIP1 NOLC1 H2BC5 POLRMT DDX17 ERCC6-PGBD3 MSTO1 CMC1 FAM50A CAND1 SART1 GTPBP10 HEXIM1 LSM10
